SNU1041
Homo sapiens, Harmonizome dataset CCLE Cell Line Gene Mutation Profiles

cell line derived from upper_aerodigestive_tract (Cancer Cell Line Encyclopedia)

Set type: cell line
Association: gene-cell line associations by mutation of gene in cell line
Measurement: gene mutation by hybrid capture sequencing

Genes (72):
- PIK3C2A (phosphatidylinositol-4-phosphate 3-kinase catalytic subunit type 2 alpha)
- PIK3CG (phosphatidylinositol-4,5-bisphosphate 3-kinase catalytic subunit gamma)
- MAP3K14 (mitogen-activated protein kinase kinase kinase 14)
- MAP2K1 (mitogen-activated protein kinase kinase 1)
- GRIA3 (glutamate ionotropic receptor AMPA type subunit 3)
- CREB3L2 (cAMP responsive element binding protein 3 like 2)
- RUNX1 (RUNX family transcription factor 1)
- PIK3C2G (phosphatidylinositol-4-phosphate 3-kinase catalytic subunit type 2 gamma)
- EPHA6 (EPH receptor A6)
- ADGRG4 (adhesion G protein-coupled receptor G4)
- CLTCL1 (clathrin heavy chain like 1)
- CLPTM1L (CLPTM1 like)
- PDK4 (pyruvate dehydrogenase kinase 4)
- REL (REL proto-oncogene, NF-kB subunit)
- ITPR2 (inositol 1,4,5-trisphosphate receptor type 2)
- RASGRF2 (Ras protein specific guanine nucleotide releasing factor 2)
- GOLGA5 (golgin A5)
- RANBP17 (RAN binding protein 17)
- CDK11B (cyclin dependent kinase 11B)
- TLK1 (tousled like kinase 1)
- PGR (progesterone receptor)
- STK31 (serine/threonine kinase 31)
- RECQL4 (RecQ like helicase 4)
- EDN1 (endothelin 1)
- AAK1 (AP2 associated kinase 1)
- IL21R (interleukin 21 receptor)
- ADAM28 (ADAM metallopeptidase domain 28)
- AURKC (aurora kinase C)
- ERCC6 (ERCC excision repair 6, chromatin remodeling factor)
- NEK3 (NIMA related kinase 3)
- DOCK3 (dedicator of cytokinesis 3)
- GUCY2C (guanylate cyclase 2C)
- TNRC6B (trinucleotide repeat containing adaptor 6B)
- MYLK (myosin light chain kinase)
- MAPK12 (mitogen-activated protein kinase 12)
- BMPR1A (bone morphogenetic protein receptor type 1A)
- PDIK1L (PDLIM1 interacting kinase 1 like)
- ARID1A (AT-rich interaction domain 1A)
- NCAM1 (neural cell adhesion molecule 1)
- MAP2K3 (mitogen-activated protein kinase kinase 3)
- CAMK1D (calcium/calmodulin dependent protein kinase ID)
- NFKBIA (NFKB inhibitor alpha)
- ALPK1 (alpha kinase 1)
- NFIA (nuclear factor I A)
- CHRNA5 (cholinergic receptor nicotinic alpha 5 subunit)
- RPS6KA5 (ribosomal protein S6 kinase A5)
- TRPS1 (transcriptional repressor GATA binding 1)
- KLK7 (kallikrein related peptidase 7)
- NR1H2 (nuclear receptor subfamily 1 group H member 2)
- CACNB2 (calcium voltage-gated channel auxiliary subunit beta 2)
- ZNF608 (zinc finger protein 608)
- ROBO2 (roundabout guidance receptor 2)
- PRKDC (protein kinase, DNA-activated, catalytic subunit)
- ERCC5 (ERCC excision repair 5, endonuclease)
- AKAP12 (A-kinase anchoring protein 12)
- RAD50 (RAD50 double strand break repair protein)
- PABPN1 (poly(A) binding protein nuclear 1)
- CHD8 (chromodomain helicase DNA binding protein 8)
- BRCA2 (BRCA2 DNA repair associated)
- RUNX2 (RUNX family transcription factor 2)
- CYP2B6 (cytochrome P450 family 2 subfamily B member 6)
- DACH1 (dachshund family transcription factor 1)
- KALRN (kalirin RhoGEF kinase)
- DGKB (diacylglycerol kinase beta)
- NUP153 (nucleoporin 153)
- HSP90B1 (heat shock protein 90 beta family member 1)
- CBL (Cbl proto-oncogene)
- ILK (integrin linked kinase)
- PLK2 (polo like kinase 2)
- VEGFC (vascular endothelial growth factor C)
- EIF3A (eukaryotic translation initiation factor 3 subunit A)
- TTN (titin)
